Organism: Homo sapiens
Source: Harmonizome dataset COMPARTMENTS Curated Protein Localization Evidence Scores
Set type: cellular component
Association: protein-cellular component associations by integrating evidence from manual literature curation
Measurement: association by literature curation

Genes (54):
MRPS33, MTERF4, MRPL28, MRPL20, MRPL27, MTG1, MTG2, MRPS21, MRPS22, MRPS24, ZNF713, MRPL51, MRPL41, KGD4, MRPL32, MRPL35, MRPL34, MRPL37, MRPL36, MRPL9, MRPL3, MRPL58, MRPS26, MRPS28, MRPL48,
MRPS15, MRPS14, MRPL18, MRPL13, MRPL12, MRPL11, MRPS18A, MRPS18B, MRPS18C, MRPS16, MRPL49, MRPS17, MRPS9, MRPL42, MRPL43, MRPL39, NSUN4, MRPL10, MRPS35, MRPS12, MRPL40, MRPL23, MRPL55, MRPS11, MRPL52,
MRPL57, MRPS31, MRPL47, DAP3

Gene list: organellar ribosome
A ribosome contained within a subcellular membrane-bounded organelle. (Gene Ontology, GO_0000313)
